Organism: Caenorhabditis elegans
Source: Gene Ontology annotations
Aspect: cellular component
Evidence codes: EXP inferred from experiment; IEA electronic annotation

Genes annotated directly (1):
- lys-1 (Lysozyme-like protein 1): located in, EXP PMID:12176330; IEA

GO term: cytoplasmic vesicle lumen
The volume enclosed by a cytoplasmic vesicle.
Identifier: GO:0060205
Parent terms: is a vesicle lumen; is a intracellular organelle lumen; part of cytoplasmic vesicle
